# M2 macrophage:Undefined

Organism: Homo sapiens
Source: Enrichr library CellMarker Augmented 2021
Set type: marker genes of a cell type
Resource: http://biocc.hrbmu.edu.cn/CellMarker/

Genes (10):
CD163, CD209, CSF1R, FCER1A, IL10, IRF4, MRC1, MSR1, STAT6, VSIG4
